Organism: Drosophila melanogaster
Source: FlyBase gene groups

Members (3):
- mbt (mushroom bodies tiny)
- Pak
- Pak3 (Pak3)

Gene group: P21-activated kinases (PAK)
Identifier: FBgg0000225
Parent terms: subgroup of Ste20 kinases (STE20)
